Organism: Homo sapiens
Source: Enrichr library Rare Diseases GeneRIF ARCHS4 Predictions
Set type: genes associated with a disease
Resource: https://www.ncbi.nlm.nih.gov/gene/about-generif

Genes (200):
ACTN4, AMN, ANAPC2, ANXA11, AOC1, ARHGEF11, ARHGEF18, ARHGEF2, ARHGEF34P, ARHGEF5, ATN1, ATP1A1, ATP8B1, ATXN2L, B3GNT3, BAZ2A, BPI, BTNL3, BTNL8, C11orf86, CAMP, CANT1, CAPN1, CAPN5, CDC42EP5,
CDH17, CDHR2, CDHR5, CDX1, CDX2, CEACAM8, CEP170B, CES2, CGN, CHMP4B, CHP2, CIC, CLCA1, CLCA4, CLDN7, CLRN3, CREBBP, CTDSP1, CTDSP2, CTNND1, CYP4F12, DDX17, DEFA1, DEFA1B, DEFA3,
DEFA4, DGAT1, DMBT1, DNM2, DVL3, EHBP1L1, ELMO3, ENGASE, ENTPD8, EPCAM, EPS8L3, ESRRA, FAM120A, FAM3D, FBRS, FCGBP, FHIP1B, FURIN, FUT3, FXYD3, GAK, GNA11, GPA33, GUCY2C, HBM,
HECTD3, HNRNPUL1, HSD11B2, IGHA1, IGHA2, INF2, INTS1, ISX, KCNQ1, KDM2A, KDM5C, KHNYN, KLF13, KLF5, KMT2B, KRT20, LASP1, LENG8, LGALS4, LRP10, LTF, LYPD8, MALL, MAOA, MAPKAPK2,
MED15, MEP1A, MGAT4B, MICALL2, MINK1, MISP, MMP8, MOGAT2, MST1R, MTMR11, MUC13, MUC17, MUC3A, MVP, MYH14, MYH9, MYO15B, MYO1A, MYO1D, MYO5B, MYO9B, NBEAL2, NBL1, NHERF4, NHSL3,
NUCB1, NUMA1, OLFM4, PGLYRP1, PHGR1, PHRF1, PICALM, PIGQ, PKD1P1, PLCB3, PLS1, PLXNB2, PNPLA2, POF1B, POM121, PPP1R14D, PRAP1, PRG3, PRR12, PRR15L, PRSS8, PTPRH, RAB5B, RANBP10, REG4,
REXO1, RNASE3, SBF1, SBNO2, SCAF1, SDCBP2, SEC16A, SELENOP, SKI, SLC22A23, SLC26A3, SLC36A1, SLC38A10, SLC9A1, SLC9A3, SP1, SRCAP, SRRM2, ST14, ST6GALNAC1, STAT6, STK24, SUN2, TAOK2, TFF3,
TJP3, TM9SF3, TMBIM1, TMEM127, TMEM259, TMEM54, TMEM63A, TNRC18, TRAPPC10, TRIM10, TRIM31, TSPAN8, TSPO2, UBR4, UPF1, VILL, VIPR1, WDR81, WDTC1, WNK1, XPO7, ZDHHC5, ZG16, ZNF865, ZSWIM8

Gene list: Warthin's tumor
